dendrite self-avoidance
Xenopus tropicalis, Gene Ontology annotations

The process in which dendrites recognize and avoid contact with sister dendrites from the same cell.

Identifier: GO:0070593
Synonyms: dendrite repulsion
Parent terms: is a neuron recognition
Aspect: biological process
Evidence codes: IBA biological aspect of ancestor

Genes annotated directly: involved in, IBA (5):
- nptn (neuroplastin)
- dscaml1 (Down syndrome cell adhesion molecule like 1)
- nexn (nexilin F-actin binding protein)
- bsg (basigin (Ok blood group))
- myot (myotilin)
